Organism: Arabidopsis thaliana
Source: AGRIS AtRegNet (part 2 of 4)

DAP-seq targets, PMID 27203113, continued:
AT2G16018, AT2G16019, AT2G16180, AT2G16200, AT2G16220, AT2G16240, AT2G16250, AT2G16270, AT2G16290, AT2G16300, AT2G16340, AT2G16360, AT2G16367, AT2G16380, AT2G16405, AT2G16410, AT2G16460, AT2G16530, AT2G16535, AT2G16560, AT2G16580, AT2G16592, AT2G16620, AT2G16670, AT2G16680,
AT2G16730, AT2G16750, AT2G16760, AT2G16810, AT2G16840, AT2G16860, AT2G16881, AT2G16895, AT2G16900, AT2G16905, AT2G16940, AT2G16960, AT2G16990, AT2G17036, AT2G17050, AT2G17055, AT2G17060, AT2G17080, AT2G17110, AT2G17115, AT2G17140, AT2G17150, AT2G17320, AT2G17442, AT2G17460,
AT2G17525, AT2G17540, AT2G17610, AT2G17723, AT2G17740, AT2G17760, AT2G17830, AT2G17860, AT2G17880, AT2G17920, AT2G17930, AT2G17970, AT2G17990, AT2G18070, AT2G18140, AT2G18162, AT2G18180, AT2G18190, AT2G18193, AT2G18196, AT2G18220, AT2G18360, AT2G18480, AT2G18530, AT2G18540,
AT2G18570, AT2G18590, AT2G18630, AT2G18750, AT2G18770, AT2G18780, AT2G18876, AT2G18890, AT2G18910, AT2G18938, AT2G18980, AT2G19010, AT2G19060, AT2G19090, AT2G19120, AT2G19130, AT2G19150, AT2G19160, AT2G19180, AT2G19200, AT2G19210, AT2G19240, AT2G19290, AT2G19300, AT2G19310,
AT2G19320, AT2G19340, AT2G19360, AT2G19385, AT2G19410, AT2G19420, AT2G19440, AT2G19460, AT2G19530, AT2G19540, AT2G19572, AT2G19582, AT2G19650, AT2G19700, AT2G19780, AT2G19790, AT2G19796, AT2G19802, AT2G19803, AT2G19806, AT2G19825, AT2G19850, AT2G19880, AT2G19930, AT2G19940,
AT2G19970, AT2G20030, AT2G20050, AT2G20060, AT2G20100, AT2G20170, AT2G20298, AT2G20320, AT2G20330, AT2G20350, AT2G20380, AT2G20463, AT2G20555, AT2G20613, AT2G20620, AT2G20625, AT2G20635, AT2G20650, AT2G20723, AT2G20724, AT2G20740, AT2G20780, AT2G20835, AT2G20940, AT2G21020,
AT2G21045, AT2G21130, AT2G21188, AT2G21190, AT2G21195, AT2G21210, AT2G21300, AT2G21310, AT2G21340, AT2G21420, AT2G21460, AT2G21480, AT2G21510, AT2G21550, AT2G21640, AT2G21655, AT2G21680, AT2G21690, AT2G21720, AT2G21780, AT2G21895, AT2G21905, AT2G22050, AT2G22080, AT2G22160,
AT2G22180, AT2G22210, AT2G22241, AT2G22270, AT2G22345, AT2G22420, AT2G22426, AT2G22460, AT2G22482, AT2G22520, AT2G22580, AT2G22600, AT2G22620, AT2G22690, AT2G22720, AT2G22730, AT2G22750, AT2G22760, AT2G22790, AT2G22795, AT2G22805, AT2G22807, AT2G22900, AT2G22930, AT2G22941,
AT2G23060, AT2G23070, AT2G23118, AT2G23142, AT2G23171, AT2G23321, AT2G23360, AT2G23370, AT2G23440, AT2G23450, AT2G23520, AT2G23530, AT2G23672, AT2G23680, AT2G23690, AT2G23700, AT2G23710, AT2G23720, AT2G23755, AT2G23780, AT2G23790, AT2G23808, AT2G23870, AT2G23880, AT2G23950,
AT2G23960, AT2G23985, AT2G24030, AT2G24040, AT2G24140, AT2G24230, AT2G24240, AT2G24255, AT2G24280, AT2G24285, AT2G24360, AT2G24420, AT2G24440, AT2G24513, AT2G24560, AT2G24615, AT2G24617, AT2G24625, AT2G24696, AT2G24700, AT2G24735, AT2G24750, AT2G24755, AT2G24761, AT2G24810,
AT2G24880, AT2G24950, AT2G24960, AT2G24990, AT2G25070, AT2G25100, AT2G25120, AT2G25185, AT2G25190, AT2G25220, AT2G25300, AT2G25305, AT2G25310, AT2G25312, AT2G25320, AT2G25430, AT2G25460, AT2G25480, AT2G25530, AT2G25590, AT2G25650, AT2G25670, AT2G25690, AT2G25730, AT2G25735,
AT2G25760, AT2G25770, AT2G25780, AT2G25790, AT2G25800, AT2G25910, AT2G25920, AT2G25970, AT2G25975, AT2G26030, AT2G26050, AT2G26110, AT2G26120, AT2G26210, AT2G26230, AT2G26267, AT2G26270, AT2G26340, AT2G26380, AT2G26390, AT2G26440, AT2G26450, AT2G26500, AT2G26520, AT2G26600,
AT2G26690, AT2G26692, AT2G26695, AT2G26730, AT2G26790, AT2G26860, AT2G26940, AT2G27060, AT2G27090, AT2G27130, AT2G27140, AT2G27160, AT2G27180, AT2G27228, AT2G27229, AT2G27240, AT2G27270, AT2G27280, AT2G27310, AT2G27315, AT2G27320, AT2G27340, AT2G27375, AT2G27402, AT2G27420,
AT2G27460, AT2G27500, AT2G27505, AT2G27520, AT2G27570, AT2G27610, AT2G27650, AT2G27680, AT2G27710, AT2G27775, AT2G27850, AT2G27870, AT2G27935, AT2G27950, AT2G27980, AT2G28080, AT2G28085, AT2G28120, AT2G28130, AT2G28140, AT2G28150, AT2G28200, AT2G28280, AT2G28310, AT2G28315,
AT2G28320, AT2G28360, AT2G28401, AT2G28410, AT2G28460, AT2G28480, AT2G28507, AT2G28510, AT2G28540, AT2G28570, AT2G28580, AT2G28590, AT2G28600, AT2G28625, AT2G28660, AT2G28690, AT2G28710, AT2G28750, AT2G28770, AT2G28780, AT2G28810, AT2G28870, AT2G28970, AT2G29010, AT2G29020,
AT2G29300, AT2G29320, AT2G29510, AT2G29660, AT2G29770, AT2G29810, AT2G29860, AT2G29920, AT2G29970, AT2G29995, AT2G30020, AT2G30050, AT2G30060, AT2G30090, AT2G30115, AT2G30120, AT2G30160, AT2G30220, AT2G30300, AT2G30310, AT2G30320, AT2G30350, AT2G30362, AT2G30380, AT2G30450,
AT2G30460, AT2G30540, AT2G30620, AT2G30650, AT2G30660, AT2G30690, AT2G30695, AT2G30700, AT2G30780, AT2G30830, AT2G30890, AT2G30933, AT2G30940, AT2G30942, AT2G30960, AT2G30984, AT2G31018, AT2G31050, AT2G31080, AT2G31110, AT2G31140, AT2G31141, AT2G31210, AT2G31215, AT2G31345,
AT2G31370, AT2G31390, AT2G31440, AT2G31460, AT2G31490, AT2G31520, AT2G31540, AT2G31560, AT2G31620, AT2G31625, AT2G31710, AT2G31810, AT2G31820, AT2G31850, AT2G31930, AT2G31940, AT2G31990, AT2G32000, AT2G32020, AT2G32110, AT2G32170, AT2G32190, AT2G32210, AT2G32240, AT2G32280,
AT2G32295, AT2G32310, AT2G32320, AT2G32340, AT2G32415, AT2G32450, AT2G32487, AT2G32520, AT2G32710, AT2G32785, AT2G32788, AT2G32850, AT2G32880, AT2G32885, AT2G32910, AT2G32970, AT2G33160, AT2G33170, AT2G33180, AT2G33200, AT2G33205, AT2G33255, AT2G33320, AT2G33350, AT2G33360,
AT2G33435, AT2G33490, AT2G33509, AT2G33510, AT2G33520, AT2G33620, AT2G33707, AT2G33760, AT2G34020, AT2G34080, AT2G34110, AT2G34123, AT2G34140, AT2G34150, AT2G34186, AT2G34190, AT2G34200, AT2G34238, AT2G34290, AT2G34320, AT2G34340, AT2G34350, AT2G34360, AT2G34380, AT2G34530,
AT2G34540, AT2G34585, AT2G34590, AT2G34655, AT2G34670, AT2G34730, AT2G34740, AT2G34890, AT2G34950, AT2G35070, AT2G35155, AT2G35170, AT2G35200, AT2G35250, AT2G35260, AT2G35280, AT2G35290, AT2G35345, AT2G35360, AT2G35570, AT2G35580, AT2G35590, AT2G35612, AT2G35613, AT2G35680,
AT2G35730, AT2G35738, AT2G35820, AT2G35850, AT2G35880, AT2G35970, AT2G36026, AT2G36110, AT2G36180, AT2G36200, AT2G36290, AT2G36295, AT2G36320, AT2G36340, AT2G36350, AT2G36402, AT2G36410, AT2G36440, AT2G36500, AT2G36520, AT2G36570, AT2G36630, AT2G36670, AT2G36690, AT2G36710,
AT2G36720, AT2G36724, AT2G36730, AT2G36835, AT2G36881, AT2G36916, AT2G36950, AT2G36970, AT2G37035, AT2G37050, AT2G37070, AT2G37100, AT2G37130, AT2G37150, AT2G37160, AT2G37200, AT2G37220, AT2G37290, AT2G37362, AT2G37420, AT2G37435, AT2G37440, AT2G37478, AT2G37480, AT2G37520,
AT2G37555, AT2G37600, AT2G37750, AT2G37880, AT2G37900, AT2G37910, AT2G37930, AT2G37950, AT2G37975, AT2G38070, AT2G38090, AT2G38150, AT2G38180, AT2G38240, AT2G38250, AT2G38255, AT2G38260, AT2G38304, AT2G38350, AT2G38370, AT2G38510, AT2G38610, AT2G38630, AT2G38680, AT2G38710,
AT2G38800, AT2G38920, AT2G38970, AT2G38995, AT2G39000, AT2G39130, AT2G39170, AT2G39210, AT2G39300, AT2G39320, AT2G39360, AT2G39420, AT2G39445, AT2G39500, AT2G39560, AT2G39710, AT2G39782, AT2G39795, AT2G39805, AT2G39850, AT2G39851, AT2G39870, AT2G39950, AT2G39960, AT2G39980,
AT2G40004, AT2G40020, AT2G40050, AT2G40070, AT2G40081, AT2G40110, AT2G40116, AT2G40120, AT2G40130, AT2G40230, AT2G40233, AT2G40240, AT2G40270, AT2G40350, AT2G40360, AT2G40390, AT2G40400, AT2G40420, AT2G40430, AT2G40440, AT2G40480, AT2G40500, AT2G40520, AT2G40530, AT2G40620,
AT2G40660, AT2G40720, AT2G40770, AT2G40820, AT2G40910, AT2G40980, AT2G40990, AT2G40995, AT2G41050, AT2G41130, AT2G41233, AT2G41250, AT2G41330, AT2G41380, AT2G41410, AT2G41440, AT2G41450, AT2G41480, AT2G41550, AT2G41590, AT2G41600, AT2G41620, AT2G41705, AT2G41710, AT2G41745,
AT2G41790, AT2G41800, AT2G41810, AT2G41820, AT2G41830, AT2G41835, AT2G41890, AT2G41905, AT2G41910, AT2G41920, AT2G41960, AT2G41980, AT2G42030, AT2G42040, AT2G42100, AT2G42110, AT2G42140, AT2G42300, AT2G42310, AT2G42320, AT2G42350, AT2G42360, AT2G42460, AT2G42470, AT2G42550,
AT2G42650, AT2G42730, AT2G42835, AT2G42970, AT2G42990, AT2G43090, AT2G43110, AT2G43120, AT2G43140, AT2G43141, AT2G43150, AT2G43230, AT2G43235, AT2G43320, AT2G43340, AT2G43371, AT2G43420, AT2G43500, AT2G43660, AT2G43740, AT2G43795, AT2G43871, AT2G43880, AT2G43945, AT2G44000,
AT2G44070, AT2G44130, AT2G44210, AT2G44220, AT2G44280, AT2G44290, AT2G44360, AT2G44430, AT2G44600, AT2G44660, AT2G44670, AT2G44760, AT2G44820, AT2G44830, AT2G44920, AT2G44930, AT2G44940, AT2G45126, AT2G45161, AT2G45220, AT2G45340, AT2G45360, AT2G45460, AT2G45530, AT2G45540,
AT2G45590, AT2G45630, AT2G45670, AT2G45720, AT2G45910, AT2G46100, AT2G46200, AT2G46250, AT2G46375, AT2G46380, AT2G46420, AT2G46455, AT2G46550, AT2G46580, AT2G46600, AT2G46630, AT2G46640, AT2G46670, AT2G46690, AT2G46780, AT2G46787, AT2G46890, AT2G46900, AT2G46930, AT2G46940,
AT2G47020, AT2G47120, AT2G47150, AT2G47250, AT2G47280, AT2G47390, AT2G47440, AT2G47500, AT2G47550, AT2G47560, AT2G47570, AT2G47780, AT2G47890, AT2G47960, AT2G48020, AT2G48030, AT2G48075, AT2G48080, AT2G48090, AT2G48130, AT2G48160, AT3G01175, AT3G01300, AT3G01310, AT3G01325,
AT3G01350, AT3G01472, AT3G01660, AT3G01690, AT3G01710, AT3G01750, AT3G01790, AT3G01810, AT3G01860, AT3G01930, AT3G01961, AT3G02010, AT3G02070, AT3G02080, AT3G02120, AT3G02160, AT3G02220, AT3G02242, AT3G02250, AT3G02290, AT3G02370, AT3G02390, AT3G02480, AT3G02490, AT3G02500,
AT3G02555, AT3G02620, AT3G02640, AT3G02700, AT3G02740, AT3G02750, AT3G02760, AT3G02770, AT3G02880, AT3G02910, AT3G03020, AT3G03150, AT3G03240, AT3G03270, AT3G03290, AT3G03341, AT3G03370, AT3G03440, AT3G03460, AT3G03510, AT3G03550, AT3G03580, AT3G03700, AT3G03726, AT3G03730,
AT3G03770, AT3G03790, AT3G03880, AT3G03940, AT3G04000, AT3G04020, AT3G04040, AT3G04050, AT3G04250, AT3G04270, AT3G04410, AT3G04470, AT3G04490, AT3G04500, AT3G04545, AT3G04550, AT3G04590, AT3G04721, AT3G04840, AT3G04850, AT3G04855, AT3G04860, AT3G04903, AT3G04920, AT3G04960,
AT3G04970, AT3G04990, AT3G05050, AT3G05160, AT3G05193, AT3G05220, AT3G05230, AT3G05320, AT3G05327, AT3G05410, AT3G05440, AT3G05470, AT3G05500, AT3G05540, AT3G05570, AT3G05600, AT3G05602, AT3G05620, AT3G05675, AT3G05725, AT3G05727, AT3G05741, AT3G05858, AT3G05900, AT3G05910,
AT3G05936, AT3G05940, AT3G05975, AT3G05980, AT3G06019, AT3G06035, AT3G06070, AT3G06090, AT3G06125, AT3G06130, AT3G06145, AT3G06160, AT3G06270, AT3G06310, AT3G06330, AT3G06340, AT3G06390, AT3G06410, AT3G06435, AT3G06450, AT3G06480, AT3G06520, AT3G06530, AT3G06590, AT3G06620,
AT3G06750, AT3G06760, AT3G06770, AT3G06778, AT3G06840, AT3G06890, AT3G06920, AT3G06962, AT3G06995, AT3G07010, AT3G07120, AT3G07180, AT3G07210, AT3G07250, AT3G07260, AT3G07270, AT3G07274, AT3G07280, AT3G07290, AT3G07300, AT3G07310, AT3G07320, AT3G07340, AT3G07380, AT3G07500,
AT3G07540, AT3G07568, AT3G07690, AT3G07720, AT3G07760, AT3G07810, AT3G07870, AT3G07890, AT3G07920, AT3G07950, AT3G08020, AT3G08030, AT3G08600, AT3G08620, AT3G08660, AT3G08670, AT3G08820, AT3G09010, AT3G09032, AT3G09040, AT3G09080, AT3G09140, AT3G09160, AT3G09375, AT3G09430,
AT3G09505, AT3G09540, AT3G09850, AT3G09970, AT3G09975, AT3G09980, AT3G10015, AT3G10040, AT3G10116, AT3G10120, AT3G10180, AT3G10260, AT3G10330, AT3G10460, AT3G10470, AT3G10526, AT3G10610, AT3G10750, AT3G10760, AT3G10790, AT3G10845, AT3G10880, AT3G10915, AT3G10930, AT3G10950,
AT3G10970, AT3G10986, AT3G11120, AT3G11180, AT3G11210, AT3G11230, AT3G11250, AT3G11280, AT3G11310, AT3G11402, AT3G11405, AT3G11420, AT3G11490, AT3G11500, AT3G11560, AT3G11580, AT3G11590, AT3G11600, AT3G11640, AT3G11673, AT3G11690, AT3G11760, AT3G11773, AT3G11860, AT3G11870,
AT3G11880, AT3G11930, AT3G11960, AT3G11964, AT3G12020, AT3G12040, AT3G12050, AT3G12180, AT3G12320, AT3G12545, AT3G12640, AT3G12730, AT3G12760, AT3G12835, AT3G12840, AT3G12880, AT3G12900, AT3G12910, AT3G12915, AT3G12950, AT3G12981, AT3G13000, AT3G13062, AT3G13130, AT3G13190,
AT3G13225, AT3G13250, AT3G13260, AT3G13275, AT3G13280, AT3G13310, AT3G13404, AT3G13480, AT3G13560, AT3G13594, AT3G13610, AT3G13624, AT3G13630, AT3G13650, AT3G13660, AT3G13670, AT3G13740, AT3G13770, AT3G13800, AT3G13820, AT3G13898, AT3G13910, AT3G13980, AT3G13990, AT3G14100,
AT3G14120, AT3G14170, AT3G14172, AT3G14185, AT3G14200, AT3G14205, AT3G14250, AT3G14260, AT3G14360, AT3G14410, AT3G14431, AT3G14480, AT3G14517, AT3G14580, AT3G14595, AT3G14780, AT3G14820, AT3G14830, AT3G14840, AT3G14860, AT3G14870, AT3G14890, AT3G15010, AT3G15040, AT3G15120,
AT3G15220, AT3G15250, AT3G15260, AT3G15300, AT3G15350, AT3G15357, AT3G15380, AT3G15420, AT3G15430, AT3G15470, AT3G15480, AT3G15518, AT3G15520, AT3G15530, AT3G15534, AT3G15578, AT3G15604, AT3G15610, AT3G15630, AT3G15650, AT3G15670, AT3G15680, AT3G15690, AT3G15720, AT3G15740,
AT3G15800, AT3G15860, AT3G15935, AT3G15970, AT3G15980, AT3G16060, AT3G16070, AT3G16180, AT3G16190, AT3G16210, AT3G16220, AT3G16230, AT3G16270, AT3G16280, AT3G16330, AT3G16350, AT3G16530, AT3G16552, AT3G16560, AT3G16565, AT3G16580, AT3G16650, AT3G16660, AT3G16800, AT3G16851,
AT3G16880, AT3G16940, AT3G16960, AT3G17080, AT3G17100, AT3G17110, AT3G17120, AT3G17155, AT3G17190, AT3G17261, AT3G17265, AT3G17270, AT3G17290, AT3G17340, AT3G17350, AT3G17380, AT3G17490, AT3G17500, AT3G17560, AT3G17580, AT3G17715, AT3G17740, AT3G17750, AT3G17800, AT3G17830,
AT3G17845, AT3G17940, AT3G17950, AT3G18020, AT3G18050, AT3G18180, AT3G18280, AT3G18430, AT3G18470, AT3G18500, AT3G18535, AT3G18580, AT3G18640, AT3G18700, AT3G18773, AT3G18777, AT3G18779, AT3G18870, AT3G18940, AT3G18950, AT3G19030, AT3G19035, AT3G19055, AT3G19100, AT3G19230,
AT3G19274, AT3G19320, AT3G19330, AT3G19370, AT3G19390, AT3G19440, AT3G19460, AT3G19470, AT3G19530, AT3G19540, AT3G19550, AT3G19560, AT3G19663, AT3G19790, AT3G19890, AT3G20015, AT3G20155, AT3G20200, AT3G20260, AT3G20362, AT3G20380, AT3G20450, AT3G20541, AT3G20610, AT3G20620,
AT3G20640, AT3G20730, AT3G20898, AT3G20930, AT3G21040, AT3G21080, AT3G21100, AT3G21215, AT3G21300, AT3G21310, AT3G21320, AT3G21330, AT3G21338, AT3G21390, AT3G21410, AT3G21480, AT3G21481, AT3G21570, AT3G21610, AT3G21620, AT3G21690, AT3G21710, AT3G21770, AT3G21810, AT3G21920,
AT3G21950, AT3G22010, AT3G22020, AT3G22022, AT3G22040, AT3G22070, AT3G22080, AT3G22100, AT3G22104, AT3G22136, AT3G22142, AT3G22150, AT3G22160, AT3G22220, AT3G22232, AT3G22240, AT3G22260, AT3G22270, AT3G22290, AT3G22340, AT3G22410, AT3G22415, AT3G22421, AT3G22436, AT3G22490,
AT3G22520, AT3G22530, AT3G22540, AT3G22550, AT3G22580, AT3G22620, AT3G22723, AT3G22750, AT3G22810, AT3G22850, AT3G22870, AT3G22910, AT3G22940, AT3G22961, AT3G22968, AT3G22970, AT3G23040, AT3G23060, AT3G23145, AT3G23170, AT3G23190, AT3G23200, AT3G23370, AT3G23390, AT3G23420,
AT3G23470, AT3G23510, AT3G23530, AT3G23605, AT3G23633, AT3G23690, AT3G23700, AT3G23760, AT3G23860, AT3G23870, AT3G23930, AT3G23960, AT3G24040, AT3G24110, AT3G24130, AT3G24150, AT3G24180, AT3G24210, AT3G24230, AT3G24240, AT3G24420, AT3G24450, AT3G24460, AT3G24465, AT3G24480,
AT3G24490, AT3G24518, AT3G24535, AT3G24542, AT3G24610, AT3G24640, AT3G24670, AT3G24680, AT3G24690, AT3G24700, AT3G24710, AT3G24740, AT3G24750, AT3G24760, AT3G24780, AT3G24929, AT3G25014, AT3G25030, AT3G25090, AT3G25130, AT3G25182, AT3G25190, AT3G25200, AT3G25233, AT3G25290,
AT3G25400, AT3G25470, AT3G25495, AT3G25510, AT3G25570, AT3G25573, AT3G25577, AT3G25590, AT3G25597, AT3G25610, AT3G25630, AT3G25640, AT3G25660, AT3G25700, AT3G25719, AT3G25720, AT3G25725, AT3G25727, AT3G25750, AT3G25790, AT3G25795, AT3G25870, AT3G25910, AT3G25990, AT3G26000,
AT3G26020, AT3G26140, AT3G26340, AT3G26350, AT3G26380, AT3G26430, AT3G26440, AT3G26460, AT3G26470, AT3G26511, AT3G26530, AT3G26539, AT3G26561, AT3G26610, AT3G26612, AT3G26700, AT3G26742, AT3G26747, AT3G26750, AT3G26760, AT3G26820, AT3G26872, AT3G26880, AT3G26890, AT3G26910,
AT3G26935, AT3G26950, AT3G27025, AT3G27027, AT3G27030, AT3G27040, AT3G27050, AT3G27090, AT3G27150, AT3G27210, AT3G27220, AT3G27250, AT3G27283, AT3G27290, AT3G27320, AT3G27325, AT3G27330, AT3G27350, AT3G27360, AT3G27390, AT3G27400, AT3G27410, AT3G27415, AT3G27420, AT3G27570,
AT3G27610, AT3G27700, AT3G27800, AT3G27809, AT3G27883, AT3G27886, AT3G27900, AT3G27950, AT3G27968, AT3G27980, AT3G28005, AT3G28010, AT3G28040, AT3G28140, AT3G28153, AT3G28155, AT3G28157, AT3G28160, AT3G28190, AT3G28243, AT3G28270, AT3G28280, AT3G28310, AT3G28315, AT3G28320,
AT3G28330, AT3G28350, AT3G28420, AT3G28450, AT3G28530, AT3G28540, AT3G28550, AT3G28580, AT3G28600, AT3G28610, AT3G28611, AT3G28620, AT3G28650, AT3G28670, AT3G28680, AT3G28685, AT3G28690, AT3G28695, AT3G28700, AT3G28705, AT3G28710, AT3G28715, AT3G28770, AT3G28780, AT3G28810,
AT3G28820, AT3G28840, AT3G28850, AT3G28855, AT3G28918, AT3G28923, AT3G28925, AT3G28940, AT3G28956, AT3G28958, AT3G28980, AT3G29034, AT3G29036, AT3G29060, AT3G29075, AT3G29077, AT3G29105, AT3G29110, AT3G29120, AT3G29130, AT3G29152, AT3G29180, AT3G29187, AT3G29220, AT3G29255,
AT3G29260, AT3G29265, AT3G29270, AT3G29300, AT3G29330, AT3G29420, AT3G29430, AT3G29431, AT3G29440, AT3G29510, AT3G29515, AT3G29520, AT3G29570, AT3G29572, AT3G29595, AT3G29618, AT3G29620, AT3G29633, AT3G29634, AT3G29639, AT3G29680, AT3G29690, AT3G29769, AT3G29771, AT3G29773,
AT3G29774, AT3G29792, AT3G29796, AT3G29797, AT3G29800, AT3G29820, AT3G29830, AT3G30110, AT3G30147, AT3G30170, AT3G30187, AT3G30211, AT3G30212, AT3G30214, AT3G30220, AT3G30230, AT3G30247, AT3G30250, AT3G30280, AT3G30335, AT3G30345, AT3G30390, AT3G30391, AT3G30393, AT3G30400,
AT3G30410, AT3G30416, AT3G30520, AT3G30580, AT3G30640, AT3G30685, AT3G30690, AT3G30700, AT3G30703, AT3G30705, AT3G30708, AT3G30711, AT3G30718, AT3G30737, AT3G30803, AT3G30820, AT3G30837, AT3G30841, AT3G30843, AT3G30852, AT3G30859, AT3G30867, AT3G30875, AT3G31310, AT3G31317,
AT3G31320, AT3G31365, AT3G31367, AT3G31370, AT3G31420, AT3G31440, AT3G31450, AT3G31915, AT3G31960, AT3G32023, AT3G32031, AT3G32035, AT3G32036, AT3G32040, AT3G32047, AT3G32110, AT3G32115, AT3G32160, AT3G32180, AT3G32305, AT3G32310, AT3G32360, AT3G32383, AT3G32387, AT3G32389,
AT3G32400, AT3G32475, AT3G32894, AT3G32917, AT3G32925, AT3G32940, AT3G32980, AT3G33005, AT3G33055, AT3G33058, AT3G33080, AT3G33163, AT3G33172, AT3G33187, AT3G33205, AT3G33572, AT3G41345, AT3G41761, AT3G41979, AT3G42090, AT3G42130, AT3G42140, AT3G42148, AT3G42160, AT3G42178,
AT3G42203, AT3G42220, AT3G42251, AT3G42255, AT3G42280, AT3G42316, AT3G42320, AT3G42390, AT3G42535, AT3G42542, AT3G42550, AT3G42553, AT3G42570, AT3G42590, AT3G42712, AT3G42717, AT3G42791, AT3G42792, AT3G42796, AT3G42806, AT3G42830, AT3G42837, AT3G42850, AT3G42940, AT3G42970,
AT3G42990, AT3G43090, AT3G43095, AT3G43123, AT3G43146, AT3G43150, AT3G43170, AT3G43220, AT3G43250, AT3G43260, AT3G43270, AT3G43315, AT3G43352, AT3G43358, AT3G43402, AT3G43420, AT3G43431, AT3G43432, AT3G43444, AT3G43450, AT3G43490, AT3G43521, AT3G43524, AT3G43546, AT3G43550,
AT3G43571, AT3G43572, AT3G43575, AT3G43610, AT3G43620, AT3G43623, AT3G43635, AT3G43670, AT3G43690, AT3G43710, AT3G43715, AT3G43722, AT3G43730, AT3G43740, AT3G43780, AT3G43832, AT3G43833, AT3G43850, AT3G43870, AT3G43880, AT3G43890, AT3G43900, AT3G43960, AT3G43980, AT3G43990,
AT3G44070, AT3G44080, AT3G44090, AT3G44093, AT3G44150, AT3G44160, AT3G44171, AT3G44220, AT3G44230, AT3G44245, AT3G44274, AT3G44370, AT3G44400, AT3G44410, AT3G44440, AT3G44450, AT3G44605, AT3G44610, AT3G44640, AT3G44690, AT3G44704, AT3G44710, AT3G44755, AT3G44780, AT3G44783,
AT3G44800, AT3G44810, AT3G44820, AT3G44830, AT3G44935, AT3G44940, AT3G44950, AT3G44955, AT3G44960, AT3G44970, AT3G44980, AT3G45070, AT3G45080, AT3G45093, AT3G45120, AT3G45160, AT3G45210, AT3G45230, AT3G45248, AT3G45252, AT3G45256, AT3G45275, AT3G45285, AT3G45390, AT3G45400,
AT3G45430, AT3G45460, AT3G45480, AT3G45490, AT3G45540, AT3G45555, AT3G45630, AT3G45750, AT3G45755, AT3G45800, AT3G45810, AT3G45820, AT3G45851, AT3G45990, AT3G46086, AT3G46110, AT3G46186, AT3G46190, AT3G46240, AT3G46260, AT3G46270, AT3G46300, AT3G46320, AT3G46340, AT3G46350,
AT3G46360, AT3G46420, AT3G46480, AT3G46570, AT3G46585, AT3G46690, AT3G46700, AT3G46720, AT3G46800, AT3G46810, AT3G46901, AT3G46904, AT3G46910, AT3G46960, AT3G46990, AT3G47050, AT3G47120, AT3G47130, AT3G47200, AT3G47210, AT3G47250, AT3G47342, AT3G47370, AT3G47400, AT3G47490,
AT3G47510, AT3G47570, AT3G47590, AT3G47610, AT3G47630, AT3G47800, AT3G47875, AT3G47890, AT3G47965, AT3G48060, AT3G48131, AT3G48180, AT3G48185, AT3G48195, AT3G48205, AT3G48208, AT3G48230, AT3G48235, AT3G48344, AT3G48370, AT3G48380, AT3G48410, AT3G48420, AT3G48440, AT3G48450,
AT3G48480, AT3G48510, AT3G48515, AT3G48550, AT3G48710, AT3G48840, AT3G48860, AT3G48940, AT3G48980, AT3G49060, AT3G49100, AT3G49115, AT3G49142, AT3G49210, AT3G49220, AT3G49230, AT3G49300, AT3G49305, AT3G49307, AT3G49400, AT3G49480, AT3G49520, AT3G49610, AT3G49640, AT3G49650,
AT3G49720, AT3G49790, AT3G49800, AT3G49810, AT3G49930, AT3G49950, AT3G50010, AT3G50020, AT3G50040, AT3G50123, AT3G50130, AT3G50230, AT3G50337, AT3G50350, AT3G50376, AT3G50380, AT3G50505, AT3G50520, AT3G50540, AT3G50560, AT3G50610, AT3G50620, AT3G50640, AT3G50650, AT3G50651,
AT3G50665, AT3G50710, AT3G50720, AT3G50730, AT3G50755, AT3G50780, AT3G50800, AT3G50808, AT3G50810, AT3G50840, AT3G50850, AT3G50880, AT3G50910, AT3G50925, AT3G50940, AT3G51000, AT3G51057, AT3G51075, AT3G51140, AT3G51190, AT3G51270, AT3G51290, AT3G51320, AT3G51330, AT3G51470,
AT3G51580, AT3G51620, AT3G51632, AT3G51710, AT3G51720, AT3G51750, AT3G51870, AT3G51950, AT3G52055, AT3G52130, AT3G52220, AT3G52250, AT3G52260, AT3G52285, AT3G52360, AT3G52460, AT3G52470, AT3G52480, AT3G52490, AT3G52500, AT3G52520, AT3G52527, AT3G52561, AT3G52580, AT3G52620,
AT3G52700, AT3G52710, AT3G52740, AT3G52800, AT3G52870, AT3G52900, AT3G52905, AT3G52920, AT3G52960, AT3G52990, AT3G53010, AT3G53070, AT3G53100, AT3G53170, AT3G53190, AT3G53235, AT3G53320, AT3G53490, AT3G53550, AT3G53560, AT3G53850, AT3G53890, AT3G53950, AT3G53980, AT3G54080,
AT3G54120, AT3G54160, AT3G54200, AT3G54270, AT3G54290, AT3G54360, AT3G54390, AT3G54410, AT3G54500, AT3G54550, AT3G54570, AT3G54630, AT3G54680, AT3G54750, AT3G54760, AT3G54780, AT3G54790, AT3G54804, AT3G54830, AT3G54880, AT3G54925, AT3G54940, AT3G55050, AT3G55070, AT3G55240,
AT3G55410, AT3G55420, AT3G55470, AT3G55566, AT3G55665, AT3G55670, AT3G55720, AT3G55860, AT3G55890, AT3G55940, AT3G55960, AT3G56050, AT3G56275, AT3G56277, AT3G56370, AT3G56390, AT3G56410, AT3G56480, AT3G56520, AT3G56540, AT3G56720, AT3G56760, AT3G56770, AT3G56810, AT3G56870,
AT3G56880, AT3G56890, AT3G57000, AT3G57010, AT3G57030, AT3G57120, AT3G57160, AT3G57170, AT3G57200, AT3G57210, AT3G57220, AT3G57250, AT3G57280, AT3G57310, AT3G57340, AT3G57380, AT3G57400, AT3G57450, AT3G57460, AT3G57470, AT3G57500, AT3G57590, AT3G57600, AT3G57680, AT3G57710,
AT3G57780, AT3G57785, AT3G57800, AT3G57880, AT3G57930, AT3G57950, AT3G57970, AT3G57990, AT3G58000, AT3G58030, AT3G58060, AT3G58080, AT3G58140, AT3G58210, AT3G58290, AT3G58310, AT3G58320, AT3G58330, AT3G58380, AT3G58420, AT3G58450, AT3G58470, AT3G58560, AT3G58600, AT3G58610,
AT3G58630, AT3G58720, AT3G58730, AT3G58760, AT3G58770, AT3G58800, AT3G58877, AT3G58880, AT3G58920, AT3G59040, AT3G59068, AT3G59070, AT3G59080, AT3G59110, AT3G59150, AT3G59210, AT3G59230, AT3G59300, AT3G59310, AT3G59320, AT3G59340, AT3G59350, AT3G59430, AT3G59440, AT3G59450,
AT3G59460, AT3G59510, AT3G59540, AT3G59570, AT3G59580, AT3G59590, AT3G59620, AT3G59660, AT3G59670, AT3G59680, AT3G59720, AT3G59730, AT3G59740, AT3G59750, AT3G59765, AT3G59780, AT3G59880, AT3G60080, AT3G60110, AT3G60150, AT3G60200, AT3G60238, AT3G60260, AT3G60310, AT3G60320,
AT3G60340, AT3G60380, AT3G60450, AT3G60490, AT3G60610, AT3G60670, AT3G60680, AT3G60690, AT3G60800, AT3G60850, AT3G60920, AT3G60965, AT3G61111, AT3G61160, AT3G61170, AT3G61200, AT3G61310, AT3G61330, AT3G61389, AT3G61410, AT3G61420, AT3G61490, AT3G61610, AT3G61660, AT3G61670,
AT3G61690, AT3G61700, AT3G61790, AT3G61820, AT3G61898, AT3G61900, AT3G61920, AT3G61947, AT3G61960, AT3G62010, AT3G62040, AT3G62050, AT3G62070, AT3G62080, AT3G62097, AT3G62120, AT3G62260, AT3G62270, AT3G62336, AT3G62380, AT3G62422, AT3G62460, AT3G62529, AT3G62560, AT3G62580,
AT3G62630, AT3G62790, AT3G62820, AT3G62840, AT3G62870, AT3G62900, AT3G62930, AT3G62970, AT3G63006, AT3G63020, AT3G63050, AT3G63070, AT3G63230, AT3G63233, AT3G63320, AT3G63450, AT3G63460, AT3G66654, AT4G00005, AT4G00130, AT4G00165, AT4G00200, AT4G00250, AT4G00270, AT4G00530,
AT4G00600, AT4G00780, AT4G00840, AT4G00872, AT4G00880, AT4G00893, AT4G00905, AT4G00940, AT4G00960, AT4G00975, AT4G01020, AT4G01130, AT4G01150, AT4G01180, AT4G01290, AT4G01410, AT4G01455, AT4G01460, AT4G01516, AT4G01533, AT4G01575, AT4G01590, AT4G01650, AT4G01671, AT4G01780,
AT4G01895, AT4G01897, AT4G01960, AT4G01985, AT4G02010, AT4G02090, AT4G02100, AT4G02170, AT4G02180, AT4G02200, AT4G02210, AT4G02320, AT4G02340, AT4G02370, AT4G02410, AT4G02425, AT4G02450, AT4G02465, AT4G02480, AT4G02482, AT4G02660, AT4G02690, AT4G02715, AT4G02733, AT4G02800,
AT4G02860, AT4G02910, AT4G02930, AT4G02940, AT4G03010, AT4G03030, AT4G03063, AT4G03120, AT4G03140, AT4G03200, AT4G03230, AT4G03260, AT4G03290, AT4G03370, AT4G03376, AT4G03460, AT4G03540, AT4G03566, AT4G03590, AT4G03635, AT4G03695, AT4G03810, AT4G03813, AT4G03816, AT4G03823,
AT4G03824, AT4G03827, AT4G03920, AT4G03923, AT4G03926, AT4G03950, AT4G04000, AT4G04200, AT4G04260, AT4G04290, AT4G04293, AT4G04313, AT4G04315, AT4G04340, AT4G04390, AT4G04423, AT4G04460, AT4G04525, AT4G04547, AT4G04600, AT4G04630, AT4G04632, AT4G04650, AT4G04655, AT4G04670,
AT4G04680, AT4G04730, AT4G04745, AT4G04750, AT4G04925, AT4G04953, AT4G04972, AT4G05018, AT4G05030, AT4G05150, AT4G05160, AT4G05170, AT4G05260, AT4G05497, AT4G05510, AT4G05523, AT4G05540, AT4G05550, AT4G05575, AT4G05595, AT4G06474, AT4G06477, AT4G06489, AT4G06491, AT4G06493,
AT4G06515, AT4G06525, AT4G06529, AT4G06530, AT4G06533, AT4G06536, AT4G06537, AT4G06548, AT4G06549, AT4G06553, AT4G06556, AT4G06557, AT4G06595, AT4G06612, AT4G06632, AT4G06636, AT4G06641, AT4G06646, AT4G06668, AT4G06670, AT4G06676, AT4G06700, AT4G06702, AT4G06748, AT4G06752,
AT4G07031, AT4G07408, AT4G07430, AT4G07460, AT4G07524, AT4G07540, AT4G07550, AT4G07583, AT4G07666, AT4G07693, AT4G07696, AT4G07720, AT4G07747, AT4G07770, AT4G07786, AT4G07790, AT4G07795, AT4G07800, AT4G07825, AT4G07850, AT4G07869, AT4G07890, AT4G07915, AT4G07932, AT4G07933,
AT4G07940, AT4G07950, AT4G07967, AT4G07970, AT4G08022, AT4G08033, AT4G08039, AT4G08053, AT4G08056, AT4G08071, AT4G08072, AT4G08078, AT4G08090, AT4G08107, AT4G08134, AT4G08136, AT4G08145, AT4G08151, AT4G08160, AT4G08170, AT4G08176, AT4G08230, AT4G08262, AT4G08275, AT4G08280,
AT4G08340, AT4G08347, AT4G08395, AT4G08406, AT4G08410, AT4G08430, AT4G08450, AT4G08455, AT4G08460, AT4G08485, AT4G08490, AT4G08510, AT4G08530, AT4G08540, AT4G08570, AT4G08593, AT4G08630, AT4G08640, AT4G08645, AT4G08650, AT4G08690, AT4G08692, AT4G08695, AT4G08760, AT4G08765

Transcription factor: BBX31 (AT3G21890)
